EGR2 (early growth response 2) (part 5 of 7)
Homo sapiens, UniBind robust binding sites

Method: ChIP-seq peaks with a well-placed motif match, within 1000 bases of a transcription start site; from most of the collection's experiments

Genes with a site, most supported first, continued:
ENSG00000204709 HCG15 GABBR1 HLA-F ENSG00000225864 AL645939.4 AL645939.5 HLA-A ENSG00000227766 PPP1R11 TRIM15 HLA-L TRIM39 HCG18 ENSG00000270604 RPP21 LINC02569 PRR3 GNL1 ABCF1 ENSG00000290047 PPP1R10 C6orf136 PPP1R18 MDC1
TUBB FLOT1 ENSG00000272273 DDR1 MIR4640 GTF2H4 ENSG00000288473 PSORS1C1 CDSN TCF19 CCHCR1 HCG27 AL662844.4 HLA-C ENSG00000288813 HLA-B ENSG00000228432 AL671883.3 MICA ENSG00000288587 LINC01149 MICB MICB-DT DDX39B DDX39B-AS1
LST1 NCR3 AIF1 PRRC2A ENSG00000289375 APOM BAG6 C6orf47 CSNK2B GPANK1 ENSG00000263020 ABHD16A ENSG00000204422 ENSG00000255552 MPIG6B DDAH2 CLIC1 MSH5 MSH5-SAPCD1 VWA7 VARS1 HSPA1A HSPA1L ENSG00000289637 HSPA1B
ENSG00000285565 ENSG00000289829 NEU1 C2 EHMT2 ZBTB12 SKIC2 NELFE WHR1 DXO CYP21A2 TNXB ATF6B FKBPL PPT2 AGPAT1 RNF5 PBX2 NOTCH4 ENSG00000225914 ENSG00000196301 HLA-DRB1 TAP2 ENSG00000250264 LINC03219
ENSG00000289559 BRD2 AL645941.1 RPL32P1 HLA-DPA1 SLC39A7 RXRB MIR219A1 RING1 ENSG00000288751 ENSG00000225463 ENSG00000223457 ENSG00000289975 HCG25 B3GALT4 PFDN6 WDR46 RGL2 ENSG00000289100 TAPBP ZBTB22 DAXX KIFC1 PHF1 SYNGAP1
ZBTB9 ENSG00000274259 BAK1 ITPR3 LINC01016 GRM4 HMGA1 ENSG00000288879 SMIM29 SMIM29-AS1 NUDT3 PACSIN1 ILRUN ILRUN-AS1 ATP6V1FP1 BLTP3A ANKS1A SCUBE3 ZNF76 PPARD FANCE TEAD3 TULP1 LOC124901310 MIR5690
FKBP5 CLPSL2 CLPS LHFPL5 SRPK1 MAPK13 BRPF3 ENSG00000246982 SRSF3 CPNE5 C6orf89 PI16 MTCH1 PIM1 TBC1D22B TMEM217 TMEM217B RNF8 CMTR1 MDGA1 ZFAND3 ZFAND3-DT BTBD9 GLO1 KCNK5
KIF6 LRFN2 ENSG00000237947 TSPO2 NFYA TREM2 ENSG00000278745 NCR2 LINC01276 FOXP4 FOXP4-AS1 MIR4641 TFEB ENSG00000231102 AL365205.4 FRS3 ENSG00000124593 PRICKLE4 USP49 BYSL MED20 ENSG00000288721 CCND3 C6orf132 UBR2
PEX6 PPP2R5D PPP2R5D-DT KLHDC3 MEA1 CUL7 PTK7 ENSG00000272170 CUL9 TTBK1 CRIP3 RPS2P28 ENSG00000226558 ZNF318 ENSG00000287055 DLK2 TJAP1 POLR1C LRRC73 YIPF3 XPO5 POLH MAD2L1BP RSPH9 MRPS18A
VEGFA AL136131.3 SCIRT TMEM63B MRPL14 HSP90AB1 SLC35B2 DRC5 CDC5L SUPT3H CLIC5 ENPP5 RCAN2 RCAN2-DT CYP39A1 SLC25A27 PLA2G7 TNFRSF21 CD2AP ENSG00000270761 CENPQ MMUT C6orf141 EFHC1 PAQR8
TRAM2 TRAM2-AS1 GSTA2 GSTA1 GSTA4 RN7SK FBXO9 LOC128031835 ELOVL5 GCLC LRRC1-DT LRRC1 SACK1B HCRTR2 ENSG00000220725 COL21A1 DST ENSG00000231441 BEND6 KIAA1586 ZNF451 BAG2 ENSG00000226803 RAB23 PTP4A1
AL135905.1 LOC128125822 ENSG00000262651 PHF3 LMBRD1 COL19A1 FAM135A FAM135A-AS1 SDHAF4 SMAP1 B3GAT2 RIMS1 KHDC1 DDX43 OOEP EEF1A1 SLC17A5 CD109 CD109-AS1 CDC50A TMEM30A-DT SENP6 PHIP AL356776.2 LCA5
AL391840.3 SH3BGRL2 ELOVL4 LOC124901351 TTK BCKDHB TPBG ENSG00000286875 UBE3D DOP1A PGM3 RWDD2A ME1 PRSS35 SNAP91 RIPPLY2 AL139232.1 MRAP2 TBX18 SYNCRIP ENSG00000271793 PKMP3 ZNF292 LOC124901355 GJB7
ENSG00000213204 CFAP206 AKIRIN2 CNR1 PNRC1 PNRC1-DT PM20D2 PM20D2-AS1 GABRR1 RRAGD ANKRD6 MDN1 CASP8AP2 BACH2 ENSG00000260271 MAP3K7 EPHA7 ENSG00000289081 UFL1 ENSG00000233797 GPR63 NDUFAF4 KLHL32 MMS22L MIR2113HG
FBXL4 FAXC PNISR ENSG00000228506 USP45 TSTD3P SIM1 ASCC3 ENSG00000260000 GRIK2 R3HDM2P2 HACE1 ENSG00000271099 LIN28B LIN28B-AS1 ENSG00000290011 POPDC1 POPDC1-AS1 POPDC3 PREP ENSG00000286084 ATG5 CRYBG1 CD24 MTRES1
BEND3 PDSS2 SOBP SEC63 ENSG00000272476 OSTM1 NR2E1 SNX3 ENSG00000286562 AFG1L ARMC2 SESN1 CD164 AL359711.2 SMPD2 PPIL6 MICAL1 FIG4 AK9 WASF1 CDC40 CDK19 AMD1 GTF3C6 RPF2
SLC16A10 REV3L TRAF3IP2-AS1 TRAF3IP2 FYN FYN-DT LAMA4 AL357514.1 LOC124901497 LINC02541 HDAC2 ENSG00000228624 HS3ST5 DSE TSPYL1 ZUP1 KPNA5 RFX6 VGLL2 DCBLD1 NUS1 ENSG00000289372 SLC35F1 ASF1A MAN1A1
AL078600.1 TBC1D32 HSF2 PKIB SMPDL3A CLVS2 AL591428.1 RNF217 HDDC2 LOC102723341 HEY2 HEY2-AS1 NCOA7 HINT3 CENPW RNF146 ECHDC1 MTCL3 ENSG00000255330 PTPRK L3MBTL3 TMEM200A EPB41L2 AKAP7 MED23
ENPP3 ENPP1 CCN2 LINC01013 ENSG00000280155 MOXD1 STX7 SLC18B1 RPS12 SNORD101 EYA4 TBPL1 LOC128092253 SLC2A12 SGK1 LINC01010 AL596188.1 AL121970.1 MYB AL023693.1 AHI1 AHI1-DT PDE7B MTFR2 BCLAF1
LOC124901408 MAP3K5 PEX7 SLC35D3 IFNGR1 TNFAIP3 ENSG00000237499 HEBP2 ENSG00000215878 NHSL1 LOC124900217 REPS1 ABRACL HECA TXLNB CITED2 VTA1 NMBR ADGRG6 HIVEP2 AIG1 PHACTR2 ENSG00000257065 PLAGL1 STX11
EPM2A AL023806.1 FBXO30 EPM2A-DT SHPRH ADGB ADGB-DT ENSG00000289851 SAMD5 SASH1 UST TAB2 ZC3H12D PPIL4 GINM1 PCMT1 LRP11 RAET1E-AS1 ULBP2 ULBP1 RAET1K ULBP3 PPP1R14C ENSG00000201628 AL450344.3
PLEKHG1 MTHFD1L AKAP12 DCPH1 RMND1 ESR1 SYNE1 FBXO5 AL080276.2 RGS17 CNKSR3 AL357075.3 ENSG00000288520 LOC101928868 RPS4XP8 RPL31P29 SCAF8 TIAM2 TFB1M ARID1B LOC115308161 MIR4466 TMEM242 ENSG00000271040 SNX9
SYNJ2 SERAC1 GTF2H5 AL360169.1 TMEM181 ENSG00000218226 DYNLT1 EZR EZR-AS1 AL627422.2 LINC02901 RSPH3 TAGAP-AS1 LOC124901449 FNDC1 FNDC1-AS1 SOD2 WTAP ACAT2 SOD2-OT1 IGF2R LPAL2 MAP3K4 MAP3K4-AS1 PACRG
PRKN QKI ENSG00000270419 C6orf118 ENSG00000112541 LINC00602 ENSG00000280991 SFT2D1 LOC100289495 MPC1 ENSG00000261420 MIR1913 RPS6KA2 RNASET2 ENSG00000249141 CEP43 Z94721.1 ENSG00000272980 Z94721.3 AL121935.2 TCP10L3 ENSG00000287594 FRMD1 ENSG00000237987 SMOC2
AL009176.1 WDR27 C6orf120 ENSG00000285733 PHF10 AL354892.1 AL354892.2 ERMARD DYNLT2 LOC102724511 LOC105378153 RPL12P23 FAM120B LOC101929756 LINC03014 LINC03015 AC093627.7 FAM20C AC093627.3 LOC105375118 PDGFA-DT PRKAR1B-AS1 PRKAR1B DNAAF5 SUN1
GET4 ADAP1 AC073957.1 GPR146 ENSG00000224079 GPER1 CHLSN ZFAND2A ZFAND2A-DT MICALL2 ENSG00000225981 INTS1 TMEM184A ELFN1 ELFN1-AS1 SNX8 EIF3B LFNG BRAT1 IQCE LOC107986760 TTYH3 AMZ1 AC024028.1 SDK1
SDK1-AS1 AC092428.1 RNF216P1 RBAK RBAK-RBAKDN RBAKDN WIPI2 SLC29A4 TNRC18 AC092171.4 FBXL18 ACTB AC006483.2 RNF216 CCZ1 AIMP2 PMS2 RNU6-218P AC004895.1 USP42 FAM220A SMIM10L3 DAGLB ZDHHC4 ZNF316
ZNF12 ENSG00000290835 RPA3 UMAD1 ENSG00000283549 GLCCI1 ICA1 ENSG00000229970 ENSG00000244239 NXPH1 COXFA4 AC007029.1 PHF14 THSD7A VWDE SCIN LOC107986768 ARL4A ENSG00000230879 ETV1 DGKB ANKMY2 BZW2 TSPAN13 AHR
LOC101927609 ENSG00000283321 ITGB8 SP8 SP4 ENSG00000290069 DNAH11 CDCA7L SNHG26 HYCC1 MALSU1 IGF2BP3 ENSG00000289109 TRA2A CCDC126 FAM221A AC006026.3 PALS2 GSDME MIR148A AC010719.1 ENSG00000288962 NFE2L3 CBX3 HNRNPA2B1
SNX10-AS1 LINC02981 SKAP2 HOTAIRM1 ENSG00000276528 ENSG00000253552 HOXA3 HOXA4 HOXA6 ENSG00000273433 HOXA7 HOXA10 HOXA11 HOXA11-AS ENSG00000273961 ENSG00000276496 ENSG00000277966 ENSG00000278334 ENSG00000278592 HOXA13 ENSG00000243766 ENSG00000276609 HIBADH TAX1BP1 TAX1BP1-AS1
JAZF1 ENSG00000234336 CREB5 CPVL CHN2 ENSG00000225264 DPY19L2P3 SCRN1 ENSG00000227014 PLEKHA8 MTURN ZNRF2 NOD1 GGCT ENSG00000196295 GARS1 CRHR2 MINDY4 LSM5 AVL9 ENSG00000237004 KBTBD2 RP9P NT5C3A BBS9
RP9 ENSG00000228015 BMPER DPY19L1 DPY19L2P1 HERPUD2 HERPUD2-AS1 SEPTIN7 SEPTIN7-DT EEPD1 MATCAP2 ANLN AC006960.2 STARD3NL ENSG00000231916 AMPH YAE1-DT YAE1 RALA AC004837.4 ENSG00000188185 ENSG00000226220 CDK13 ENSG00000259826 MPLKIP
SUGCT GLI3 ENSG00000290065 C7orf25 HECW1 AC005537.1 BLVRA MRPS24 POLR2J4 ENSG00000273432 ENSG00000290872 LINC00957 ENSG00000285596 ENSG00000290758 POLM CAMK2B TMED4 AC004938.2 OGDH ZMIZ2 PPIA AC004854.2 MYO1G SNHG15 SNORA9
CCM2 NACAD FASTKD4 SEPTIN7P2 ENSG00000291208 LINC03211 TNS3 HUS1 C7orf57 UPP1 FIGNL1 ENSG00000290114 DDC GRB10 AC004830.2 COBL ENSG00000288798 SEC61G SEC61G-DT ENSG00000218586 EGFR ENSG00000280890 LANCL2 VOPP1 ENSG00000223475
ENSG00000275875 MRPS17 CCT6A PSPH SUMF2 CHCHD2 ZNF736 ENSG00000239985 CCT6A3P ENSG00000282381 ENSG00000226767 VKORC1L1 GUSB ASL CRCP ENSG00000290090 RABGEF1P1 KCTD7 ENSG00000284461 LOC100996437 ENSG00000289015 TMEM248 ENSG00000291153 PMS2P4 AUTS2
CT66 TYW1B POM121 FZD9 BAZ1B BCL7B TBL2 VPS37D BUD23 DNAJC30 ABHD11 CLDN3 METTL27 ELN LIMK1 EIF4H RFC2 CLIP2 ENSG00000287815 GTF2IRD1 AC211433.2 GTF2I RCC1L GTF2IRD2B ENSG00000242073
POM121C PMS2P3 HIP1 RHBDD2 POR MIR4651 TMEM120A STYXL1 MDH2 HSPB1 ENSG00000289059 YWHAG LINC03009 GSAP ENSG00000273341 PTPN12 RSBN1L APTR PHTF2 TMEM60 ENSG00000232756 MAGI2-AS3 MAGI2 GNAI1 AC005008.2
CACNA2D1 PCLO SEMA3A SEMA3D GRM3 DMTF1 DMTF1-AS1 TMEM243 CROT TP53TG1 ENSG00000273623 ENSG00000276185 ABCB1 RUNDC3B DBF4 SLC25A40 ADAM22 SRI AC003991.1 ZNF804B STEAP1 STEAP2 STEAP2-AS1 CFAP69 ENSG00000289836
FAM237B ENSG00000105793 ENSG00000280440 CLDN12 ENSG00000273299 CDK14 AC002456.1 FZD1 NIPA2P1 AKAP9 CYP51A1 CYP51A1-AS1 ANKIB1 KRIT1 ENSG00000285953 ENSG00000289027 GATAD1 TMBIM7P PEX1 RBM48 FAM133B CALCR GNGT1 TFPI2 ENSG00000234695
BET1 SGCE PEG10 PPP1R9A PON2 LOC107986822 PDK4 ENSG00000231170 DYNC1I1 ENSG00000279067 SLC25A13 SEM1 DLX6 DLX5 SDHAF3 TAC1 CCZ1P1 ENSG00000284707 LMTK2 BHLHA15 TECPR1 BRI3 BAIAP2L1 NPTX2 ENSG00000288889
TMEM130 TRRAP ARPC1A ENSG00000284292 LOC105375421 ARPC1B PDAP1 BUD31 PTCD1 CPSF4 ZNF789 ZNF394 ZKSCAN5 ZSCAN21 ZNF3 COPS6 MCM7 TAF6 CNPY4 MBLAC1 AC073842.2 TRAPPC14 STAG3 GPC2 PVRIG
CASTOR3P PMS2P1 ENSG00000272752 ENSG00000290682 PILRB ENSG00000235333 ZCWPW1 MEPCE PPP1R35 PPP1R35-AS1 TSC22D4 NYAP1 AC092849.3 AGFG2 LRCH4 FBXO24 PCOLCE PCOLCE-AS1 TFR2 ACTL6B GNB2 GIGYF1 POP7 EPHB4 SLC12A9
SLC12A9-AS1 TRIP6 MIR6875 SRRT ACHE MUC12-AS1 TRIM56 SERPINE1 AP1S1 MOGAT3 PLOD3 ZNHIT1 CLDN15 FIS1 COL26A1 MYL10 CUX1 SH2B2 MIR4285 PRKRIP1 ENSG00000290830 AC073517.1 ALKBH4 LRWD1 MIR5090
ENSG00000270249 FBXL13 ARMC10 NAPEPLD DPY19L2P2 DNAJC2 PSMC2 ORC5 LHFPL3 ENSG00000225329 ENSG00000228393 SRPK2 PUS7 ATXN7L1 SYPL1 NAMPT NAMPT-AS1 CCDC71L PRKAR2B HBP1 DUS4L COG5 DUS4L-BCAP29 BCAP29 AC004839.2
CBLL1 CBLL1-AS1 DLD LAMB1 NRCAM PNPLA8 AC073326.2 IMMP2L ENSG00000287011 DOCK4 ZNF277 ENSG00000180019 IFRD1 LOC128031837 ENSG00000288640 TMEM168 SAMTOR GPR85 SMIM30 ENSG00000289630 FOXP2 MDFIC LINC01392 LINC03189 CAV2
CAV2-DT CAV1 MET CAPZA2 ENSG00000004866 ST7-OT4 ST7-AS1 ENSG00000273596 ENSG00000277583 ENSG00000288635 WNT2 LSM8 KCND2 ING3 FAM3C PTPRZ1 AASS ENSG00000234418 RNF148 ENSG00000289345 WASL WASL-DT TMEM229A AC006148.1 AC004930.1
GPR37 POT1 ENSG00000224897 GRM8 GCC1 ARF5 SND1 ENSG00000240790 ENSG00000292309 RBM28 RNU7-27P PRRT4 HILPDA HILPDA-AS1 ENSG00000273184 METTL2B ENSG00000273270 RNA5SP242 RNA5SP243 CALU CCDC136 IRF5 TNPO3 TPI1P2 TSPAN33
SMO AHCYL2 NRF1 AC078846.1 MIR96 MIR183 LOC105375501 ENSG00000290319 UBE2H ENSG00000244036 TMEM209 CEP41 COPG2 AC234644.2 LINC-PINT MKLN1 MKLN1-AS PODXL ENSG00000223436 PLXNA4 CHCHD3 LRGUK SLC35B4 AKR1B1 BPGM
CALD1 AGBL3 CYREN AC083862.3 WDR91 STRA8 CNOT4 ENSG00000271414 STMP1 MTPN DGKI ENSG00000289438 CREB3L2 TRIM24 ATP6V0A4 KIAA1549 ZC3HAV1 UBN2 LUC7L2 FMC1 FMC1-LUC7L2 AC083880.1 KLRG2 TBXAS1 HIPK2
PARP12 KDM7A KDM7A-DT SLC37A3 MKRN1 DENND2A ENSG00000285904 ADCK2 NDUFB2 NDUFB2-AS1 BRAF MRPS33 TMEM178B AGK AGK-DT SSBP1 WEE2-AS1 EPHB6 TRPV5 GSTK1 CASP2 ENSG00000231840 CLCN1 FAM131B ZYX
ENSG00000176510 TCAF1 TPK1 CNTNAP2 CUL1 AC005229.4 EZH2 ENSG00000286171 AC073140.2 RNY3 PDIA4 ZNF786 ZNF398 ZNF425 RN7SL521P ZNF282 ZNF212 ZNF783 ZNF746 KRABD3 ZNF467 ACTR3C LRRC61 ENSG00000188707 REPIN1
ZNF775 LOC728743 KCNH2 ATG9B ABCB8 TMUB1 AGAP3 GBX1 ABCF2 ABCF2-H2BK1 CHPF2 SMARCD3 NUB1 WDR86 WDR86-AS1 MIR3907 RHEB PRKAG2 ENSG00000239911 GALNT11 KMT2C LINC01003 ENSG00000225416 XRCC2 ENSG00000214106
PAXIP1 PAXIP1-DT HTR5A AC099552.5 INSIG1 INSIG1-DT EN2 EN2-DT CNPY1 AC008060.2 AC009403.3 RBM33 RBM33-DT AC009403.2 SHH LOC389602 RNF32 RNF32-DT LMBR1 MNX1 ENSG00000243479 UBE3C DNAJB6 AC006372.2 ENSG00000233038
ENSG00000289418 NCAPG2 ESYT2 VIPR2 ENSG00000288985 FBXO25 ENSG00000279852 TDRP ERICH1 DLGAP2 LOC401442 AF067845.5 CLN8 KBTBD11-OT1 MIR596 LOC105377779 ARHGEF10 KBTBD11 MYOM2 ENSG00000289036 MCPH1 MCPH1-DT GS1-24F4.2 XKR5 FAM66B
FAM86B3P PRAG1 CLDN23 ERI1 PPP1R3B TNKS MIR124-1HG MIR124-1 MSRA ENSG00000260093 AC034111.2 SOX7 SOX7-AS1 ENSG00000253695 PINX1 MTMR9 AF131216.4 TDH-AS1 FAM167A GATA4 NEIL2 ENSG00000227203 FDFT1 AC069185.1 CTSB
ENSG00000255144 AC107918.6 ENSG00000284610 LONRF1 TRMT9B DLC1 TUSC3 FGF20 MICU3 ENSG00000289225 ZDHHC2 VPS37A CNOT7 MTMR7 SLC7A2 PDGFRL MTUS1 MTUS1-DT PCM1 ASAH1 ENSG00000245281 PSD3 SH2D4A CSGALNACT1 INTS10
LPL ATP6V1B2 RNA5SP257 LZTS1 GFRA2 XPO7 FGF17 DMTN NUDT18 HR HRURF REEP4 LGI3 BMP1 POLR3D MIR320A SLC39A14 PPP3CC SORBS3 PDLIM2 C8orf58 CCAR2 LOC105379321 ENSG00000253125 PEBP4-AS1
RHOBTB2 RHOBTB2-AS1 TNFRSF10B-AS1 TNFRSF10B TNFRSF10D R3HCC1 LOXL2 ENTPD4 SLC25A37 NKX3-1 NEFM AF106564.1 AC107373.2 AC107373.3 DOCK5 KCTD9 CDCA2 EBF2 BNIP3L SDAD1P1 DPYSL2 TRIM35 PTK2B EPHX2 CLU
MIR6843 SCARA3 CCDC25 SCARA5 ZNF395 FZD3 MIR4288 EXTL3 EXTL3-AS1 KIF13B DUSP4 ENSG00000285601 LOC107986935 ENSG00000280147 SARAF AC044849.1 LEPROTL1 ENSG00000289334 RBPMS RBPMS-AS1 GTF2E2 GSR PPP2CB TEX15 WRN
PURG NRG1 POFUT3 MAK16 TTI2 SNORD13 RNF122 AF279873.3 LINC01605 ENSG00000254111 AC124067.4 AC137579.2 ERLIN2 LOC102723701 PLPBP BRF2 RAB11FIP1 EIF4EBP1 BAG4 LSM1 DDHD2 AC084024.4 PLPP5 NSD3 AC087623.2
LETM2 FGFR1 AC069120.1 ENSG00000289104 AC067817.1 ADAM9 TM2D2 AC048387.1 SFRP1 GOLGA7 GINS4 GPAT4 ENSG00000253133 ANK1 ENSG00000289514 RN7SL149P KAT6A ENSG00000253135 ENSG00000271938 ENSG00000289603 AP3M2 AC103724.3 IKBKB IKBKB-DT SLC20A2
SMIM19 THAP1 ENSG00000286837 RNF170 HOOK3 FNTA POMK HGSNAT ASNSP1 ENSG00000254348 SPIDR CEBPD MCM4 PRKDC UBE2V2 RNA5SP531 ENSG00000286878 RB1CC1 ENSG00000288818 AC022034.4 ATP6V1H RGS20 LYPLA1 XKR4 TGS1
TMEM68 LYN CHCHD7 PLAG1 SDR16C5 BPNT2 FAM110B SDCBP CA8 RAB2A ENSG00000251396 CLVS1 ASPH MIR4470 NKAIN3 GGH YTHDF3 ENSG00000270673 BHLHE22 BHLHE22-AS1 CYP7B1 AC104232.3 MTFR1 MYBL1 VCPIP1
C8orf44-SGK3 SGK3 ENSG00000245910 TCF24 CSPP1 COPS5 ARFGEF1 ARFGEF1-DT C8orf34 C8orf34-AS1 SULF1 SLCO5A1 SLCO5A1-AS1 TRAM1 LACTB2-AS1 LACTB2 XKR9 ENSG00000285579 EYA1 MSC MSC-AS1 ENSG00000250979 KCNB2 RDH10 RPL7
RDH10-AS1 STAU2 UBE2W ENSG00000258677 ENSG00000286113 ELOC TMEM70 AC087627.1 JPH1 GDAP1 AC103952.1 CRISPLD1 CASC9 HNF4G PEX2 ENSG00000288756 PKIA AC068700.1 ZC2HC1A ENSG00000286675 HEY1 LINC01607 LOC124902076 MRPS28 TPD52
ZBTB10 AC009812.1 ZNF704 AC012533.1 PAG1 FABP5 ENSG00000254027 LRRCC1 E2F5 AC011773.1 ENSG00000260493 CA2 ENSG00000253549 WWP1 RMDN1 CPNE3 MMP16 ENSG00000253553 RIPK2 PARAIL OSGIN2 NBN TMEM64 LOC124906712 NECAB1
C8orf88 PIP4P2 RUNX1T1 CIBAR1-DT CIBAR1 TMEM67 PDP1 MIR378D2HG MIR378D2 GEM FSBP RAD54B AC023632.5 DPY19L4 INTS8 CCNE2 TP53INP1 NDUFAF6 PLEKHF2 CFAP418 CFAP418-AS1 MTERF3 PTDSS1 SDC2 CPQ
MTDH AP002982.2 LAPTM4B MATN2 RPL30 ENSG00000288752 NIPAL2 KCNS2 STK3 OSR2 AC016877.3 VPS13B VPS13B-DT SPAG1 RNF19A AP000424.2 ANKRD46 PABPC1 YWHAZ ENSG00000253395 ZNF706 AP001330.1 NACA4P NCALD RRM2B
ENSG00000246263 UBR5 ENSG00000253633 LOC101927245 ENSG00000250684 ENSG00000253669 AZIN1 ENSG00000253320 ENSG00000289653 ATP6V1C1 AP003550.1 BAALC ENSG00000236939 CTHRC1 SLC25A32 DCAF13 RIMS2 DCSTAMP LRP12 ZFPM2 OXR1 ENSG00000253582 AP000428.2 EIF3E EMC2
TMEM74 EBAG9 EBAG9UORF SYBU ENSG00000248050 KCNV1 AC027451.1 RAD21 RAD21-AS1 MIR3610 AARD MED30 EXT1 SAMD12 ENSG00000281641 MAL2 CCN3 DSCC1 COL14A1 SNTB1 ENSG00000272502 HAS2-AS1 HAS2 DERL1 TBC1D31
AC068228.3 C8orf76 ZHX1 ATAD2 NTAQ1 FBXO32 KLHL38 RNF139 RNF139-DT ZNF572 SQLE SQLE-DT TRIB1 LRATD2 ENSG00000253438 CASC11 MYC PVT1 MIR1204 ENSG00000278324 CYRIB ENSG00000253720 LOC124902026 EFR3A KCNQ3
PHF20L1 CCN4 NDRG1 ST3GAL1 ENSG00000261220 ENSG00000289050 ZFAT ENSG00000289405 AC083843.2 KHDRBS3 AC040914.1 KCNK9 LOC105375781 PEG13 TRAPPC9 CHRAC1 AGO2 ENSG00000280303 PTK2 DENND3 DENND3-AS1 SLC45A4 ENSG00000280035 AC011676.1 AC011676.4
PTP4A3 ASTILCS LOC124900270 AC104417.2 LINC00051 JRK LYNX1 LYNX1-SLURP2 LY6E ENSG00000247317 ZFP41 ENSG00000264668 GLI4 ZNF696 ENSG00000272172 RHPN1 MAFA-AS1 MAFA ZC3H3 AC067930.8 MROH6 AC067930.1 PYCR3 GFUS ZNF623
ENSG00000181135 MAPK15 SACK1H IQANK1 MIR4664 SCRIB PUF60 ENSG00000287222 NRBP2 EPPK1 PLEC PARP10 GRINA GPAA1 CYC1 SHARPIN MAF1 HGH1 MROH1 SLC52A2 FBXL6 ADCK5 CPSF1 AC233992.3 VPS28
TONSL ZFTRAF1 AC084125.1 TMEM276-ZFTRAF1 TMEM276 KIFC2 PPP1R16A GPT SLC33A2 RECQL4 LRRC14 LRRC24 C8orf82 ARHGAP39 ZNF251 ZNF34 RPL8 ZNF517 ZNF7 COMMD5 ZNF250 ZNF252P-AS1 ZNF252P C8orf33 KANK1
LOC124902108 DMRT3 SMARCA2 VLDLR PUM3 ENSG00000289552 LINC01231 RFX3 ENSG00000232104 ENSG00000288963 SLC1A1 PLPP6 SPATA6L CDC37L1 CDC37L1-DT AK3 AL353151.2 RCL1 KLF4P1 JAK2 CD274 RIC1 INCR1 BRD10 MIR4665
UHRF2 GLDC MAHAC LINC02851 KDM4C DMAC1 PTPRD-AS1 MPDZ AL162386.2 ENSG00000288876 NFIB ZDHHC21 TTC39B PSIP1 CCDC171 BNC2 BNC2-AS1 SH3GL2 SAXO1 RRAGA DENND4C RPS6 ACER2 AL391834.3 ENSG00000231909
FOCAD FOCAD-AS1 MIR31HG MTAP ENSG00000264545 CDKN2A CDKN2B DMRTA1 ELAVL2 AL161628.1 TUSC1 CAAP1 IFT74 PLAA IFT74-AS1 C9orf72 ACO1 TZMP1 NDUFB6 DNAJA1 APTX B4GALT1 B4GALT1-AS1 CHMP5 BAG1
NFX1 LOC105376020 AQP3 NOL6 SUGT1P1 ANKRD18B PTENP1 PTENP1-AS UBE2R2 UBE2R2-AS1 UBAP2 RN7SKP114 ENSG00000288949 NUDT2 KIF24 MYORG DNAI1 FAM219A CNTFR RPP25L ARID3C SIGMAR1 GALT ENSG00000258728 IL11RA
CCL27 LOC730098 AL162231.2 ENSG00000261215 DNAJB5-DT DNAJB5 VCP FANCG STOML2 ATOSB UNC13B RUSC2 LOC101926948 CCDC107 RMRP CREB3 TLN1 MIR6853 GBA2 RGP1 AL133410.2 TMEM8B HINT2 FAM221B ENSG00000285645
HRCT1 RECK GLIPR2 GNE RNF38 AL512604.3 EBLN3P LOC105376034 ZCCHC7 GRHPR ZBTB5 ENSG00000187988 POLR1E FBXO10 TOMM5 ENSG00000256966 FRMPD1 TRMT10B DCAF10 SLC25A51 SHB ENSG00000255872 ALDH1B1 ENSG00000180071 ENSG00000204860
ENSG00000229273 GLIDR FRG1HP BX255923.1 PGM5P2 LOC105376060 LOC107984035 RNA5SP283 LINC01410 AL512625.3 AL512625.2 ENSG00000184523 ENSG00000232815 PGM5 TMEM252 TMEM252-DT TJP2 ENTREP1 APBA1 AL162412.1 PTAR1 SMC5 ENSG00000268364 ENSG00000289159 CEMIP2
LINC01504 ZFAND5 RORB CARNMT1 NMRK1 OSTF1 RNU6-1228P PCSK5 GCNT1 PRUNE2 VPS13A GNA14-AS1 CEP78 ENSG00000289440 PSAT1 TLE4 TLE1 RASEF FRMD3 UBQLN1 UBQLN1-AS1 GKAP1 LOC124900638 QNG1 HNRNPK
RMI1 NTRK2 AL353743.2 KIF27P2 NAA35 ISCA1 TUT7 GAS1 GAS1RR DAPK1 CTSL SPATA31E1 CDK20 ENSG00000287750 SPIN1 LOC124902204 NXNL2 LINC02843 SECISBP2 ENSG00000231799 SEMA4D GADD45G BX470209.1 LINC01508 DIRAS2
LINC02957 ENSG00000289123 NFIL3 ROR2 SPTLC1 BEND3P2 IARS1 CENPP NOL8 IPPK BICD2 ANKRD19P LOC101929748 ENSG00000288271 ZNF484 FGD3 CARD19 LOC101927993 NINJ1 FAM120A FAM120AOS BARX1 BARX1-DT PTPDC1 MIRLET7A1HG
ZNF169 LINC02603 AOPEP AL157936.1 ENSG00000158169 AL161729.2 PTCH1 AL354861.3 ERCC6L2-AS1 ERCC6L2 ZNF367 AL133477.2 HABP4 CDC14B PRXL2C ZNF510 CTSV TDRD7 AL512590.3 TMOD1 TSTD2 NCBP1 XPA AL445531.1 PTCSC2
TRIM14 CORO2A GABBR2 COL15A1 ENSG00000270412 TGFBR1 SEC61B ALG2 AL359710.1 STX17 ENSG00000255145 ERP44 INVS TEX10 TMEFF1 PLPPR1 ENSG00000234502 ZNF189 MRPL50 ALDOB ENSG00000270982 NIPSNAP3B CT70 SLC44A1 FSD1L
TMEM38B ENSG00000234323 ZNF462 RAD23B KLF4 ENSG00000289987 ELP1 ABITRAM CTNNAL1 TMEM245 EPB41L4B PTPN3 PALM2AKAP2 C9orf152 TXN SVEP1 LPAR1 PTGR1 LRRC37A5P GNG10 UGCG PTBP3 HSDL2 KIAA1958 ENSG00000230185
INIP SNX30 SNX30-DT ZNF883 ENSG00000291094 SLC31A2 FKBP15 SLC31A1 PRPF4 CDC26 RNF183 WDR31 ALAD POLE3 C9orf43 RGS3 KIF12 AKNA WHRN ATP6V1G1 TEX48 TNC AL137024.1 TRIM32 ASTN2
MEGF9 FBXW2 B3GALT9 TRAF1 C5 CNTRL RAB14 GSN STOM LOC102723324 GGTA1 DAB2IP TTLL11 LHX6 PTGS1 OR1N2 PDCL RC3H2 ZBTB26 RABGAP1 ENSG00000286718 CRB2 LHX2 NEK6 NR5A1
MIR181A2HG NR6A1 RPL35 ARPC5L ENSG00000289285 SCAI RABEPK HSPA5 HSPA5-DT GAPVD1 MAPKAP1 PBX3 ENSG00000229582 LOC101929116 MVB12B LMX1B LMX1B-DT AL161731.1 ZBTB43 SLC2A8 LRSAM1 RPL12 NIBAN2 STXBP1 TTC16
PTRH1 SH2D3C CDK9 MIR3960 MIR2861 ENG AK1 ST6GALNAC6 ST6GALNAC6-1 PIP5KL1 EEIG1 SLC25A25 NAIF1 PTGES2 PTGES2-DT BBLN CIZ1 DNM1 MIR199B MIR3154 TRUB2 COQ4 CERCAM ODF2 SPTAN1
LOC101929270 DYNC2I2 SET ENSG00000234705 PKN3 ZDHHC12 ENSG00000223478 ZER1 TBC1D13 SPOUT1 LRRC8A NUP188 DOLK SH3GLB2 PTPA ENSG00000204055 ENSG00000224307 LINC01503 ENSG00000226355 AL353803.4 LOC124900275 NTMT1 C9orf50 ENSG00000234789 ASB6
PRRX2 PTGES TOR1B TOR1A ENSG00000224988 FNBP1 GPR107 ENSG00000289226 GPRACR NCS1 HMCN2 ENSG00000289933 FUBP3 PRDM12 ABL1 FIBCD1 AIF1L NUP214 FAM78A AL157938.4 ENSG00000289000 PRRC2B POMT1 ENSG00000230289 PRRT1B
NTNG2 SETX BARHL1 GTF3C4 DDX31 TSC1 GFI1B GTF3C5 LOC105376306 CEL RALGDS SURF6 MED22 SURF1 SURF2 ADAMTS13 CACFD1 FAM163B SARDH VAV2 BRD3OS BRD3 RXRA COL5A1 LOC105376314
OLFM1 PPP1R26 PIERCE1 PAEP PAEPP1 ENSG00000290889 SOHLH1 KCNT1 CAMSAP1 ENSG00000238058 LINC02846 TMEM250 CR392000.2 GPSM1 DKFZP434A062 DNLZ PMPCA ENTR1 SEC16A C9orf163 LINC01451 AGPAT2 SNHG7 LCN8 LCN15
TMEM141 ENSG00000272896 ENSG00000272679 ENSG00000273066 RABL6 AJM1 PHPT1 ENSG00000288873 TRAF2 MIR4479 AL807752.5 FBXW5 C8G PTGDS ENSG00000284341 CLIC3 ENSG00000279073 NPDC1 ENTPD2 AL807752.3 UAP1L1 MAN1B1 MAN1B1-DT GRIN1 MIR3621
TMEM210 ENSG00000261793 RNF208 TUBB4B NELFB NRARP EXD3 NOXA1 ENTPD8 MIR7114 PNPLA7 MRPL41 DPH7 ZMYND19 ARRDC1 ENSG00000283411 EHMT1 ARRDC1-AS1 ENSG00000278130 ENSG00000237419 PLCXD1 GTPBP6 PPP2R3B AL732314.6 MIR3690
SLC25A6 ENSG00000169093 CD99P1 MIR6089 LINC03112 CD99 STS PUDP MIR4767 ANOS1 TBL1X MID1 ARHGAP6 MSL3 ENSG00000282840 PRPS2 TMSB4X TCEANC RAB9A OFD1 TRAPPC2 GPM6B AC003035.2 GEMIN8 MOSPD2
FANCB CLTRN ENSG00000285602 CA5BP1 CA5B ZRSR2 AP1S2 ENSG00000289237 CTPS2 RBBP7 NHS SCML1 ENSG00000227873 RAI2 SCML2 PPEF1 PHKA2 ENSG00000286724 ADGRG2 PDHA1 SH3KBP1 RPS6KA3 SMS PRDX4 ACOT9
CXorf58 APOO KLHL15 EIF2S3 ZFX ZFX-AS1 PDK3 POLA1 GK TAB3 DMD ENSG00000249467 PRRG1 ENSG00000250349 LANCL3 DYNLT3 H2AL3 SRPX LOC124905176 RPGR ENSG00000232370 AL592164.2 BCOR MED14 ENSG00000234636
USP9X ENSG00000223714 DDX3X RNU6-202P CASK MAOA MAOB FUNDC1 KDM6A ENSG00000231566 KRABD4 ZNF674-AS1 ZNF674 CHST7 SLC9A7 JADE3 RGN NDUFB11 RBM10 UBA1 INE1 CDK16 USP11 ZNF41 ARAF
ENSG00000289890 TIMP1 SYN1 ELK1 UXT UXT-AS1 CXXC1P1 ZNF182 SPACA5 ZNF630 AC244636.3 ENSG00000232813 SSX3 PORCN PORCN-DT EBP ENSG00000286268 TBC1D25 WDR13 WAS SUV39H1 AC231533.1 GATA1 HDAC6 PQBP1
PIM2 OTUD5 TFE3 CCDC120 PRAF2 WDR45 ENSG00000288053 GPKOW ENSG00000289245 MAGIX PLP2 PRICKLE3 SYP CCDC22 PPP1R3F ENSG00000286181 ENSG00000290184 USP27X-DT USP27X DGKK NUDT10 AL158055.1 AC233976.1 NUDT11 GSPT2
MAGED1 TSPYL2 MIR6895 KDM5C SMC1A RIBC1 HUWE1 PHF8 FAM120C WNK3 FGD1 GNL3L MAGED2 TRO APEX2 USP51 ENSG00000288739 RRAGB UBQLN2 NBDY SPIN3 SPIN4 ARHGEF9 LOC128031833 AMER1
AL356317.2 AR STARD8 PJA1 NALF2 EDA AWAT2 IGBP1 GDPD2 LOC105373244 DLG3 SNX12 IL2RG ENSG00000285171 NONO TAF1 GCNA NHSL2 RTL5 ERCC6L RPS4X CITED1 PHKA1 NAP1L2 CHIC1
MAP2K4P1 XIST ENSG00000278039 JPX ENSG00000274430 ENSG00000276784 FTX SLC16A2 RLIM NEXMIF UPRT PBDC1 MAGEE1 ATRX MAGT1 PGK1 ATP7A ENSG00000248503 BRWD3 LOC124905202 RPS6KA6 ZNF711 SATL1 KLHL4 DIAPH2
XKRX TRMT2B CENPI TIMM8A GLA HNRNPH2 ARMCX6 ARMCX3 ARMCX2 LOC100420247 ZMAT1 GPRASP1 GPRASP2 ARMCX5-GPRASP2 BEX1 BEX4 TCEAL8 BEX2 TCEAL9 TCEAL4 TCEAL3 TCEAL1 MORF4L2 ENSG00000231154 RAB9B
ENSG00000288597 TMSB15B ENSG00000231728 ZCCHC18 SLC25A53 FAM199X IL1RAPL2 ENSG00000181819 ENSG00000224816 TBC1D8B MORC4 FRMPD3 ENSG00000289923 TSC22D3 NCBP2L MID2 COL4A6 COL4A5 IRS4 ENSG00000237863 ACSL4 ENSG00000289365 TMEM164 AMMECR1 ALG13
AMOT LRCH2 DANT2 WDR44 DOCK11 IL13RA1 ZCCHC12 LONRF3 PGRMC1 SLC25A5 SLC25A5-AS1 NKRF ENSG00000289864 SEPTIN6 ENSG00000279601 SOWAHD RPL39 LOC107985694 UPF3B RHOXF1P1 ZBTB33 TMEM255A ATP1B4 LAMP2 CUL4B
MCTS1 GRIA3 THOC2 CHCHD2P1 XIAP OCRL APLN LOC105373334 XPNPEP2 ZDHHC9 UTP14A ENSG00000235189 BCORL1 ZNF280C SLC25A14 ENSG00000274775 ENSG00000290740 ENOX2 STK26 RAP2C RAP2C-AS1 HS6ST2 GPC4 PHF6 HPRT1
LINC00629 ENSG00000235813 PABIR3 PABIR2 MOSPD1 SMIM10 RTL8B RTL8A SMIM10L2B ZNF449 ZNF75D SMIM10L2A MMGT1 SLC9A6 FHL1 MAP7D3 HTATSF1 ARHGEF6 ENSG00000291054 FGF13-AS1 FGF13 ATP11C HAPSTR2 SOX3 MAGEC3
FMR1 FMR1-AS1 ENSG00000274086 AFF2 IDS EOLA1-DT MTM1 MTMR1 CD99L2 HMGB3 GPR50-AS1 VMA21 AF274853.1 NSDHL CETN2 LOC124905237 ENSG00000234200 MAGEA1 LOC105373373 PNMA6F ENSG00000063587 TREX2 HAUS7 ENSG00000224963 DUSP9
PNCK ABCD1 BCAP31 PDZD4 L1CAM NAA10 RENBP HCFC1 TMEM187 MECP2 FLNA AC245140.3 EMD RPL10 DNASE1L1 TAFAZZIN ATP6AP1 ATP6AP1-DT MIR6858 LAGE3 UBL4A IKBKG G6PD DKC1 SNORA56
MPP1 FUNDC2 RAB39B SPRY3 TMLHE ENSG00000288531 FAM41C PLEKHN1 AGRN LOC100288175 RNF223 TTLL10 TTLL10-AS1 TNFRSF4 MIR6726 AL139287.1 MIR6808 DVL1 AURKAIP1 TMEM278 LINC01770 SSU72 SSU72-AS1 FNDC10 ENSG00000286989
ENSG00000268575 GABRD PRKCZ-DT PRKCZ SKI ENSG00000228037 MMEL1-AS1 PRDM16-DT MIR4251 ENSG00000279839 ARHGEF16 TPRG1L AL513320.1 ENSG00000276189 CEP104 DFFB CHD5 GPR153 RPL37P9 CAMTA1-AS3 ENO1 ENO1-AS1 ENSG00000289914 LINC02606 SLC25A33
TMEM201 RBP7 ENSG00000264881 PEX14 MASP2 SRM MTOR UBIAD1 CLCN6 DHRS3 ENSG00000288927 LRRC38 DNAJC16 SLC25A34 FBLIM1 SPEN SPEN-AS1 AL355994.3 CLCNKA CLCNKB FAM131C2P EPHA2 ARHGEF19-AS1 ENSG00000291077 AL109627.1
NECAP2 RNU1-1 AL137802.2 ENSG00000186301 LINC03126 RNU1-2 BX284668.6 ENSG00000290122 PADI2 AL590644.1 PADI4 ALDH4A1 IFFO2 PLA2G2F ENSG00000289402 DDOST KIF17 NBPF3 WNT4 ENSG00000285873 ENSG00000279625 C1QC ZNF436 ZNF436-AS1 ID3
PITHD1 ELOA-AS1 AL590609.3 CNR2 GRHL3 ENSG00000232298 NIPAL3 NCMAP ENSG00000264443 SYF2 AL031432.4 TMEM50A ENSG00000259984 RHCE LDLRAP1 ENSG00000229786 CRYBG2 ZDHHC18 GPN2 KDF1 TENT5B SYTL1 MAP3K6 AHDC1 IFI6
CHMP1AP1 PPP1R8 ENSG00000286433 EYA3 SNORA73B RCC1 SNORA16A ENSG00000229388 GMEB1 EPB41 AL137027.1 LINC01778 RN7SKP91 LOC400748 SDC3 RN7SL371P ENSG00000232768 TINAGL1 ENSG00000229167 HCRTR1 COL16A1 AL049795.2 CCDC28B LCK MARCKSL1
ENSG00000229259 ENSG00000254553 ZBTB8B ZNF362 GJB3 TMEM35B ENSG00000284773 SFPQ ZMYM4 TEKT2 LOC100128093 COL8A2 TRAPPC3 OSCP1 CSF3R ZC3H12A LITATS1 AIRIM YRDC C1orf122 MTF1 ENSG00000230955 SF3A3 FHL3 MIR3659
